Organism: Homo sapiens
Source: Harmonizome dataset CCLE Cell Line Gene CNV Profiles
Set type: cell line
Association: gene-cell line associations by copy number variation of gene across cell lines
Measurement: copy number variation by microarray

High copy number (96):
SLC5A9, CATSPER2, TAFA5, ME3, NOX5, DEFA3, NRCAM, CKMT1A, JARID2, DEFT1P2, DEFT1P, B3GNT2, MIR5192, CDC16, UPF3A, DEFA1, DEFA1B, CEL, UNC5D, VGLL3, CCL3L3, CCL3L1, CCL4L1, CCL4L2, FBXW10B,
TRIM16, PRPF40B, MCRS1, KCNH3, FAM186B, LOC100335030, TUBA1C, TUBA1A, TUBA1B, LMBR1L, DHH, CES1, MMP13, DNAJC22, TROAP, C1QL4, CACNB3, MIR3920, BCDIN3D-AS1, BCDIN3D, RHEBL1, NCKAP5L, TMBIM6, PRPH, KMT2D,
SPATS2, BAGE, ANKRD30BL, MIR663B, ANGPTL5, DYNC2H1, TRG-AS1, WNT1, WNT10B, DDN, LOC283332, FAIM2, PRKAG1, SCN8A, FIGNL2, ACVRL1, MMP3, MMP12, MMP10, MMP1, WTAPP1, DCUN1D5, LARP4, DRC2, RND1,
FKBP11, DDX23, ARF3, COX14, CERS5, GPD1, MIR4701, ADCY6, ANKRD33, FAM186A, AQP2, AQP6, AQP5, LIMA1, MIR1293, TAMALIN, ACVR1B, ATG101, FMNL3, NR4A1, MUCL1

Low copy number (54):
- RUNX2 (RUNX family transcription factor 2)
- TBCK (TBC1 domain containing kinase)
- RARB (retinoic acid receptor beta)
- DHCR24 (24-dehydrocholesterol reductase)
- DSG4 (desmoglein 4)
- OR2J2 (olfactory receptor family 2 subfamily J member 2)
- PNMA3 (PNMA family member 3)
- MIR1284 (microRNA 1284)
- DDX60 (DExD/H-box helicase 60)
- DDX60L (DExD/H-box 60 like)
- DRC1 (dynein regulatory complex subunit 1)
- COLEC12 (collectin subfamily member 12)
- FA2H (fatty acid 2-hydroxylase)
- FGF1 (fibroblast growth factor 1)
- NKAIN2 (sodium/potassium transporting ATPase interacting 2)
- KHDRBS2 (KH RNA binding domain containing, signal transduction associated 2)
- RASGRF2 (Ras protein specific guanine nucleotide releasing factor 2)
- SRP19 (signal recognition particle 19)
- ST6GAL1 (ST6 beta-galactoside alpha-2,6-sialyltransferase 1)
- PKIA (cAMP-dependent protein kinase inhibitor alpha)
- TXLNB (taxilin beta)
- REEP5 (receptor accessory protein 5)
- PDE8B (phosphodiesterase 8B)
- GTF2H2 (general transcription factor IIH subunit 2)
- LOC647859
- LPIN1 (lipin 1)
- IGSF3 (immunoglobulin superfamily member 3)
- POTEM (POTE ankyrin domain family member M)
- FOXP1 (forkhead box P1)
- NAIP (NLR family apoptosis inhibitory protein)
- GUSBP9 (GUSB pseudogene 9)
- RBMS3 (RNA binding motif single stranded interacting protein 3)
- NOS3 (nitric oxide synthase 3)
- LOC441454
- OR11H2 (olfactory receptor family 11 subfamily H member 2)
- TSNARE1 (t-SNARE domain containing 1)
- MIR924HG (MIR924 host gene)
- OR4M1 (olfactory receptor family 4 subfamily M member 1)
- SDK2 (sidekick cell adhesion molecule 2)
- OR2T3 (olfactory receptor family 2 subfamily T member 3)
- OR4K2 (olfactory receptor family 4 subfamily K member 2)
- PRAMEF1 (PRAME family member 1)
- FSTL4 (follistatin like 4)
- PGM5P2 (phosphoglucomutase 5 pseudogene 2)
- OR4Q3 (olfactory receptor family 4 subfamily Q member 3)
- PACRG (parkin coregulated)
- TRPC6 (transient receptor potential cation channel subfamily C member 6)
- OR4N2 (olfactory receptor family 4 subfamily N member 2)
- POTEG (POTE ankyrin domain family member G)
- LOC100134317
- PRKCE (protein kinase C epsilon)
- XG (Xg glycoprotein (Xg blood group))
- CLEC18B (C-type lectin domain family 18 member B)
- LINC00665 (long independently transcribed non-coding RNA 665)

Set: RCC10RGB
A immortal human kidney-derived cell line cell that has the characteristics: Kidney carcinoma from a Japanese patient. Cell growth is slow. (Cell Line Ontology, CLO_0050890)
